Gene list: GSX2
Species: Homo sapiens
Database: Harmonizome dataset JASPAR Predicted Human Transcription Factor Targets 2025
Description: GS homeobox 2.  (NCBI Entrez Gene Database, 170825)
Link: https://ncbi.nlm.nih.gov/gene/170825
Set type: transcription factor
Association: target gene-transcription factor associations predicted using known transcription factor binding site motifs
Measurement: association by computational motif search

Genes (1590):
AKAP17A, H4C15, DDI2, COPS2, OR4K17, H3C7, ZRANB1, DUSP28, GABRA1, MSR1, ITGA10, FCRLB, SLC38A1, OR8H2, OR2L5, OR8I2, TMEM225B, ETFBKMT, GRID2, SPTA1, ZFHX4, NDNF, TRAFD1, ZFP37, GRIA1,
API5, OR4F15, PLN, PP2D1, BUB1B-PAK6, PCDHB15, HTR3E, OR5T3, GOLGA8N, EYS, GLMN, TRIM49D2, MRPL48, OR8U1, DEFB130A, ZFAND2B, GPR141, FCER1A, ZMPSTE24, SLC9A4, OR5AR1, GOLGA1, OPN1MW3, FAABTP, ETFRF1,
LIPI, HYAL4, ZNF117, ERV3-1, TAAR8, YY2, UBA3, EVI5, SMARCAD1, NR2F2, FMO4, MAPRE2, ADH7, FABP9, MIURF, SNRPN, PI3, TMEM178A, NLRP4, DTHD1, OR2T5, POSTN, HLA-DQB2, CAPN7, OR2L2,
CCDC152, TUSC3, ZNF596, SMR3A, LRRC69, CELF5, SLC13A1, RIPOR1, EPYC, DOT1L, CD163L1, PTPRQ, NT5C1B-RDH14, MC2R, SLC39A13-AS1, GOLGA8T, GOLGA8H, GOLGA8J, MRNIP, PRR20E, CERKL, PITRM1, PDE8B, OR4L1, SLC25A16,
FAM47E-STBD1, RGS18, FGF12, OR8H3, OR4C6, DMAP1, TAS2R10, CRISP2, CD200R1, OR5I1, DNAI7, CATSPERB, OR9K2, AGR3, TRIM6-TRIM34, PEX7, TRIM64, OR10K1, SOX4, DEFB130B, NNT, IMPG1, SLC26A3, GZMH, OR8B12,
SLCO1B3, GIMAP2, THEMIS, PMEL, CD163, OR4M2B, VWA5A, CPA5, CRISP3, KBTBD11, GPRC6A, DORIP1, TSPAN6, ERCC1, LEKR1, PCDHB11, FOXG1, ANKUB1, ANKEF1, IQCJ, IGSF6, ZNF124, NAT9, OR4K5, OR4N5,
CLDN12, STRADB, VCX3B, POU2F1, NEBL, OSTN, LYG2, MAGT1, NOL6, TRPM8, GRWD1, OR10K2, NPVF, SPINT4, OR4Q3, FYCO1, CWC22, ZNF519, GJE1, TRAPPC3L, POLR1B, TSPAN19, LRRIQ1, P2RY12, RNF125,
SLC9A9, KRTAP22-2, SLC22A7, MAGEB10, PTPMT1, SHROOM3, LECT2, OR5AL1, RGS21, RNF20, PGAP4, ARTN, MRPL15, HECA, DMAC1, MIPEP, TNFSF15, LGALS9C, DNM3, OR4Q2, OTOL1, ENTHD1, ZNF620, ZNF619, RPL38,
SLC5A12, OR6C6, PRR23D2, CNTNAP2, EHHADH, NEO1, SLC25A46, CMC2, GSTA5, GFRA1, KNL1, PAPPA2, RRH, ZNF536, SMIM30, PCDHGB7, OR5AS1, OR6N1, OR10A7, PDK4, CST8, RAB9B, ACSM3, HTR3B, CYLC1,
OR4K2, NMUR2, ANKRD30B, RFPL4B, OR5D18, L3MBTL1, OR2G6, PNKD, PRR27, TNMD, ATP6V0D2, FSHB, DDAH1, WDR76, MFAP1, GMNN, NEUROD1, OR5L1, PMF1-BGLAP, SAMD9L, CMKLR2, LPAR4, ACSS3, ERC2, PRKG2,
MSRB3, RBMX, KIF2B, REXO2, SSU72L6, IL15, ELMOD1, CDKL4, CLCN5, AGBL5, ZMAT4, DEFB114, CYSLTR1, CASP4, SHPRH, ETNK1, OR4F17, NIPSNAP3A, LRRN3, DMXL1, SPRY1, P2RY13, ZBBX, LYRM9, ITGAV,
DEFB105B, CHCHD2, CXXC4, CLEC3B, SLC15A5, ARHGEF26, TRPS1, CTIF, CFAP73, RBM27, RFTN2, CFHR3, TAFA2, FOXC2, MALRD1, TTC39C, PRXL2A, PPIAL4E, IL31RA, OR2A7, TAAR9, DUXB, CPNE2, PCDH18, AFF3,
CEACAM21, NUDCD1, AASDHPPT, OR10AG1, GABRR2, STEAP2, SGMS2, SFTA2, KCNJ2, GLYATL3, CCNG1, SCN3A, TRIM40, PAK4, CCR2, VPS72, HIGD1B, MAGOHB, RBM33-DT, CUBN, SLC38A12, SLC38A9, CYLC2, FNDC7, KDM2B,
TEK, PGAP1, PNPLA8, GPC3, CXCL8, ING4, MGP, DSG4, FRMPD4, GUCY2D, ASB11, CD200R1L, STATH, OR8B8, IGSF5, KRTAP4-9, WDCP, FFAR4, OR13G1, HESX1, SSU72L5, OR10G7, SPDYE8, HRNR, PCDHA5,
TMPRSS4, OR5H6, NR3C1, GPR65, TM9SF4, OR8S1, ERMP1, TAX1BP1, AKR1C1, TMEM252, DUSP12, LRRC70, OR2L3, OR13D1, DCTN3, NPFFR2, MYRFL, OR2AP1, DSCAM, KIF20B, KDM3A, GALNTL6, RIPPLY2, PAMR1, TIPARP,
ABCB1, CDC42EP3, MEF2C, ZNF737, OR4N4, ZC3HAV1, VSIG2, MYH4, SPATA6L, ITFG2, DEFB112, RAB33B, PCDHA4, PCDHGB3, CASP1, KRT28, DRC8, OR6Y1, ZPBP, RNF133, MSX2, DLC1, MPP2, TAS2R7, ARRDC3,
GET1, PCDH10, GULP1, DEFB107B, SPRYD4, KCNMB3, KIAA0825, RASAL2, IFT43, UGT3A1, PLPPR5, TRIM73, KRT222, SRI, IFNE, CLEC17A, JHY, GPR82, KLHL8, MRPS30, ZC3H12D, OR52J3, KRTAP19-4, GPHRA, TAF11L7,
OR51M1, SLC22A14, LDHB, CRYGS, TXLNB, GARIN4, DDX60L, EHBP1, MGAT4C, KRT24, KNSTRN, TSLIG1, KCNF1, ARMCX5, CFC1, UBN2, LRRC19, AGAP4, OR4C3, NME4, COL28A1, PCDHB14, RPS8, CEP128, PCNX4,
POLR3F, RRAGB, SCARB1, VWA2, SNX2, ACBD7, FSIP2, OR2A14, MRPL54, CYB5R4, H2BC4, XIRP2, PABPC5, TSHR, RBMXL2, ZNF770, OR8B4, OR5M10, SHOC2, MMP12, NKAPL, FUNDC2, CXCL11, FABP2, ABCA5,
METTL21C, CLEC1B, TBK1, PCDHA10, SULF1, IFNG, OR4P4, ROS1, DCN, KERA, TCAF1, OR4K14, CDC14A, OR6C2, PCNX1, ADAMTS13, GTPBP1, EYA4, GJA8, CRLF2, PPP1R12B, CENPW, GYPE, DTNA, OPN3,
KLHL4, VN1R5, JAK2, ANGPTL1, CSF1, DCBLD1, OR52H1, MRPS35, C6orf89, SAXO1, RRAGA, GMNC, KLRC2, PGC, SGCA, ZMYM4, MACC1, DAZL, GCG, CD101, OCLN, MGA, CLCA4, MARCHF7, BTG4,
HOATZ, OR5T1, DEFB110, UCHL1, HABP2, WASHC4, OR52D1, MAB21L2, CABLES1, ANGPT2, OR2J1, CALCRL, FANCC, MYO1B, COBLL1, OR8D1, SULT1C4, CHRNA9, OR4A16, TRPC6, CHRFAM7A, EFCAB3, SPX, S1PR1, NOSTRIN,
GPHN, DPYD, FCRL5, PAPOLG, OR6F1, MYPN, RFPL4AL1, RFPL4A, CACNG8, TRIP4, PCLAF, TACC1, ABCB11, OR5K3, CARD18, STS, KLHL41, IDO2, MFSD11, CCR8, OR1A2, OR10A4, A1CF, SPATA31F1, OR5P3,
IL2, SPATA21, LGALS3, PCDHGC3, SEC11C, OPN5, APOL3, PPP1R2C, IL20RB, OR4K15, HAO2, DTD1, SERPINB3, DSG1, PIAS1, GJA1, FAM3C, CFAP91, CR1, NEU3, SCYL2, CDADC1, NXNL2, RNF185, MYC,
MBNL2, SPRR2F, BPNT1, ANGPTL5, SMCP, FAM9B, SERF1A, SERF1B, NIPA1, CEP290, TMTC3, SLC43A3, MMP10, SACK1B, PCDHA9, DMTF1, C8A, PLA2G4A, KLRB1, GOLGA8Q, HEPACAM2, RNASE3, AFF1, AP1AR, SPMIP7,
DACT1, BRIP1, ENAM, GNAT3, VEGFD, GNG11, VANGL2, SUGCT, TNFAIP3, HSD17B2, SCO1, BRINP2, CLDN14, WFDC10A, SPAG6, OR5M11, APBB1IP, IMMP1L, PTP4A1, ZNF664, TUT7, MYCN, PSMC2, MS4A1, ASB14,
SALL4, NME9, PROSER1, ADGB, MYOM2, MLPH, UFL1, DISP1, DLX1, GOLGA8B, VSTM4, OR9H1, RAPGEF3, OR2T11, PRKG1, RNASE7, BCS1L, TAS2R39, PAQR3, PPFIBP1, UQCRHL, PCDHGA3, DBF4B, ABRACL, TMEM218,
DLAT, MYOT, CSNK2A2IP, MPV17L, ASB4, WDR72, FABP7, STX19, CSDE1, ZBED3, GABRG2, SNX12, LUZP2, CSN1S1, LIPK, THEM4, TNPO1, MMP1, ADAM28, OR1L3, PRSS56, QSER1, KRTAP4-8, PPP4R4, CLCN3,
ARHGAP18, KYAT1, CRNKL1, HOOK3, TBR1, ARB2A, SORBS3, QPCT, UGT1A3, OR52B6, TRAK2, THAP5, PRPF39, OR10G3, HOXA4, ARPP19, CLK4, DPH6, ARPP21, COX6A2, RNASE12, CAP1, TNFRSF11B, METTL2B, TMEM176B,
NKAPD1, FUBP3, OMD, LOC100996750, REPIN1, MYH1, HIKESHI, SIRT2, CAPZA2, BTNL2, MPZL3, TYRO3, NAPG, OR5F1, SELENOK, STARD3NL, MFN1, GPA33, CR2, NDUFA8, CRYAB, KRTAP17-1, VIM, KRTAP15-1, GJA10,
PLEKHA6, SLC18A1, PSMA4, ABCA12, AKAP1, NTPCR, LARP7, CYP7A1, KRT35, GLIS3, SNU13, CHMP6, PPIG, IFI35, RXFP2, MS4A3, TIGAR, DIRAS3, MS4A6E, OR4C13, TBX19, OR5M3, MCM3AP, KRTAP8-1, REG3A,
SLITRK1, ADH6, FANCB, PFKM, OR10A3, OR6K6, MOSPD2, RTRAF, LINC02610, HAUS2, LRRC57, OR11H4, PCDHA6, UNCX, CLPSL1, PTHLH, KPNA2, WFDC11, OSBPL9, POP5, PAGE5, ANKRD44, NPAT, CABS1, MEP1A,
ATM, AGPAT4, GNAO1, ZNF681, CETN3, DDX11, DHRS13, PNN, GPATCH2L, NCK2, HIF1AN, MLANA, MUC15, AGPAT5, CLEC2D, GIMD1, ARHGEF10L, MON1B, TRPC1, MAPK4, SLC39A12, CHGB, INO80C, PREX2, RBP3,
LRIT3, SLC25A4, ZCCHC8, F13B, ITGBL1, SPINK14, IPO7, UPF3B, OR12D3, SPATA13, NOX3, MYH15, AP5M1, OR52N4, FKBP1B, CACYBP, OVCH2, LMBRD1, AMTN, TAS2R3, PRKCH, VDAC2, H4C7, TAS2R9, SULT1E1,
OR5L2, IL22RA2, TMEM106B, TNKS, OR5B2, PIK3C2G, TRO, COL4A2, DTX4, OR2T10, TAAR2, UBAP1L, WBP2NL, DDX59-AS1, FLACC1, UGT2B10, ADCYAP1, PYDC2, ARL14EPL, HYLS1, HOXB4, TFEC, CHD1L, SLC39A14, KRTAP4-11,
KRT20, RPS7, H2AC25, MCOLN1, ASB15, ESCO2, TFAP2B, SLC35B1, LYST, OR51G2, MYO3A, IAH1, JAGN1, PLD3, OR4C16, OR2AT4, COL14A1, GFRAL, GYS2, TRIM22, RNASE9, NBPF19, KRTAP6-3, DBH, GJA9,
COL19A1, OR5V1, PRAMEF12, FAM47B, PALMD, CREB5, FAM216A, TPBG, ACTR10, OR8D2, HADH, COMMD4, DSPP, NPIPB11, OOSP1, PM20D2, NSUN4, MALSU1, NTS, BCAT2, TRIM74, PPIAL4D, PPIAL4G, TUBGCP4, PPIAL4H,
KRTAP2-2, FAM204A, OR10R2, LAPTM4A, OR13A1, RNASEL, KLF7, ZKSCAN2, OR4M1, DEFB127, IL18R1, ATP1B3, HINT3, IFNAR1, OR56A4, NFE2L1, ZMAT2, VLDLR, LEMD3, GPR4, ANKS4B, OXSM, CYP4A22, IPCEF1, KCNAB1,
TMEM268, SNX24, MNAT1, OR14L1, SOSTDC1, EED, SEC24C, PMEPA1, IFI16, KLRC1, GHRHR, ZNF444, MSS51, SERPINB4, DKK2, ITPRID1, SEMA3A, TRNAU1AP, H2AC11, SMC4, RAB43, DTX3L, ADAM32, DNPEP, ENPP4,
SIDT1, GCNT3, CKMT1A, CKMT1B, PCDHA3, YPEL2, TDRKH, ILDR2, MAEL, TMEM63B, TMEM156, KIFAP3, A4GNT, HLA-DMB, SMU1, HMSD, BPIFB4, P2RY1, PCDHGA5, ZNF816-ZNF321P, DNAJB4, ZNF816, RXFP3, KRT80, C1GALT1C1L,
CLEC4A, VPS26A, POC5, OR5AU1, OR14A2, MED7, ABCB5, LDHD, PCDHB12, TMC5, MTUS2, TLR10, KRTAP19-3, ABCA10, FUT5, OR12D2, CSRP3, RAB44, IFT22, PCDHB13, LIX1, TBX6, NPIPB8, RGMB, SUPT20HL1,
PLGLB2, SWT1, COQ8A, TMSB4Y, MAP3K19, ZNF583, PRPS1L1, CNTN5, OR52B4, PCDHB3, SLF1, SLC24A4, BAZ1A, COQ5, TMCC2, MRPS21, MROH2A, ANXA1, PDE6C, SLC4A1, IL23A, SGTB, CFTR, IQCJ-SCHIP1, DCTN6,
SPATA7, OR51V1, SLC19A1, DRAM2, PATE4, OR5H15, TRPM3, OR51B2, PIGA, LANCL2, SELENOI, GGA1, OR7A5, BCAS4, NUP133, LYRM7, OR7C1, GRAMD2B, MARCHF9, THYN1, OR14J1, OR9I1, PCGF6, APOOL, TRPA1,
PRAMEF26, DNASE2B, CD40LG, OR6C3, KCNK2, RAP1B, PPP1R10, ACOT1, HNRNPM, OR5D16, SLC38A11, PCDHGA9, FAM217A, LSM8, PCDHB8, CD9, IL24, OR2T35, ARSF, OR5W2, CNTNAP5, TINAGL1, SDF2L1, MEI4, PCDHA11,
ATG12, SSR3, VN1R2, EFCAB11, PHLPP1, TDP1, PLEKHG7, TMEM106A, FKBP14, HTN3, COL4A6, COL4A5, TMEM126A, OR52K1, ZNF624, SDHD, TIMM8B, NDUFA12, GATM, AFG2B, TAS2R13, SERPINB11, NUDT19, SLC10A5, XTBD1,
PCDHGA10, TOGARAM2, TTC5, CPA4, SZT2, MED8, MCU, TUBD1, RASSF9, OR51T1, OR11H1, KRTAP22-1, OR11H12, KDM1A, OR9A2, PLGLB1, EIF3E, TEX46, CTR9, COPS3, TDRD15, GLRX2, FATE1, FGFR4, BLK,
DHDH, OR11H7, LURAP1L, UTP14A, BPIFB6, TJAP1, ALG13, TMEM167B, FDX1, STXBP3, SYK, RNF10, ZNF18, TLE2, ZNF735, LNC-LBCS, OSBPL6, TSLIG3B, OR1B1, EIF4EBP2, RALGPS2, LBX1, LRP12, OR10H4, KLRC4,
CAPN13, IQCF5, POC1A, STX17, ITFG1, ARHGEF7, OR2J3, GKN2, MEST, CTNNBL1, TCEAL8, ENSA, XPOT, BRIX1, IL12B, IL23R, KANSL3, FER1L5, APPL1, PAG1, CRY2, ARID1B, OR4N4C, EXOSC3, SSU72L3,
SEMG1, OR7G2, RGS1, UBQLNL, IL33, DEFB106A, CUTC, FMO3, MUC13, KIT, TAS2R40, OLAH, CWH43, OR5K4, FPGT-TNNI3K, TMEM100, OTOA, GOLGA8S, GOLGA8F, BRI3BP, RHNO1, KAT7, PPP1R36, LDB2, GDPD4,
PACRGL, GLRX, HSFY1, RASSF7, MTAP, LMNTD2, SCTR, SCYGR2, ACAD10, DNAJA1, APTX, ZNF462, NDEL1, OR7C2, CDH19, OR52E4, STXBP5L, OR2B11, OR6M1, OR2T6, SEMA4F, TGM3, SCN8A, PNPLA5, NCR2,
PCDHB6, KDM4D, CWC15, OR1L6, TRIM50, KCNC3, FKBP6, DEFB113, NUP205, OR5K2, ZNF728, EPGN, ERP29, KRT39, ADGRL2, CFAP54, PIK3C3, ZFP64, NXT2, TARP, SPO11, NLRP11, ACYP1, ZBTB6, HSPA1B,
GPX2, ALMS1, NFAT5, FLG2, TOR1AIP1, HHAT, ELMOD2, CCDC81, CCDC18, PLAAT1, MSH5, CYLD, KIAA0408, CORT, FIGN, LRIF1, TAF7, CELA2B, TENM3, OR4N2, SLC11A2, DOK5, FGB, SQOR, ANKRD42-DT,
FBXO45, VAPB, DAPL1, STK35, KRT77, NR2F1, CDCA4, WDR54, RPE65, OR8J3, DCD, CDCA7, ITM2B, ZNF677, IPO5, OR5A2, PFDN4, OR4C11, OR5P2, LGSN, SPIRE2, RORA, UFM1, GPAM, KRT72,
SGPP2, VPS41, RBBP8, CDH12, TMEM209, OR9Q2, IFI44L, CRB1, FCGR1A, FGF13, ANXA3, BMAL2, SPATS2L, MACROH2A2, CPNE6, CTC1, HBE1, PRP4K, PFAS, OR51B5, HBG2, SPHK1, KRTAP21-2, PUS3, LRRC28,
TRIM23, ZC3H11B, CLEC7A, CNBD1, OR8K1, ADAD1, ATP11C, ABCC9, TMPRSS11D, NTRK2, GOLGB1, SNTN, BTLA, CIMAP2, SEPSECS, LMO7, UTP20, IL5, CCDC66, OR6C76, USP43, EFCAB13, OR13C5, FGD2, GPSM2,
SERTM2, BMX, TNIP3, TYK2, OR56B1, KRTAP3-1, ADGRF4, UCN3, OTUD3, ZNF300, ARHGAP5, ZBTB37, AKR1E2, TOX4, PRAMEF17, UBXN4, MYH10, RPN2, ERVV-1, USP30, CD300E, KLB, FAM240A, ANKRD22, OR5D14,
PLAC8L1, CNGB3, METTL13, XCL2, ANKRD37, COX7C, SPNS1, KDM4F, ZNF892, PCGF2, OR10A2, FBXO16, OLR1, DNAJC21, CARD8, HTR4, TECTB, OSBPL1A, CSGALNACT2, SPRR2A, INPP1, HSF2, LMO1, RBP1, SMARCC1,
GALNT15, ANGPTL3, PRRG4, MYH8, VPS13A, SPATA9, GEMIN2, TMC1, OR4C15, NYAP2, AWAT1, CCDC125, RUNX1, FAT4, YARS2, SP5, RPL3, CCL8, SPATA18, GPC2, KCNU1, TCEAL6, CCDC172, TRIM13, OR5D3,
NFKBIZ, KDELR2, SMIM35, EVA1A, EDA, TTC14, PLEKHM3, RNF182, DEFB119, SKA3, IBSP, GTPBP8, TUBB2B, RBBP4, MRTFB, GXYLT2, VN1R1, NTMT2, CHMP4B, CCDC157, PATE1, SF3A1, VCX, IFIT3, HOXA1,
DDX5, ZNF268, NME7, BLZF1, CCN6, KDM4E, TCEAL7, ERVK3-1, NDFIP2, PCDHB1, FAM114A2, OR4E2, MFAP3, ABAT, BAG2, ANKRD1, FES, EHF, GABRG1, DHRS9, MDFI, DGUOK, HMBS, PCDHGA1, TBCA,
OR6C70, TARS2, PLAGL1, KLRK1, SLC7A13, CNTN1, GASK1A, PLSCR2, TMEM151B, TRIM67, CEPT1, OR2T33, MYRIP, ZNF483, HAS3, DPPA3, RNASE2, INIP, IL27, PSMG4, WASF3, ATF7IP, TLR6, FCGR2A, CNKSR2,
SLC60A2, LDLRAD2, OR2T27, KRABD1, ZKSCAN8, OR8A1, GPC6, CHAF1A, C1D, IMPA2, GLB1L3, FIBIN, OR2T12, PCYT1B, COASY, FBXO28, CYP2C19, SDC2, SPAG5, ZFP2, PLCXD2, CT45A8, NELL2, CRYM, HSFY2,
ZNF486, CRYGA, DNAL1, MITF, SASH3, SPART, PARD3, ST3GAL6, AGGF1, MRPL37, SLC1A6, RNF41, MNDA, S100Z, SLC34A2, SVOPL, POLR3G, AGO3, SENP8, COX7A2, GOLGA6L4, MKRN2OS, SLC10A4, CCDC82, INSYN2B,
LPP, WIPF2, OR2M7, WFIKKN2, TRIM21, KRTAP9-7, SMARCB1, SPRR1A, LIPH, MAP1LC3C, CHST7, LOC105378220, OR8J2, MUC21, PA2G4
